Organism: Mus musculus
Source: Enrichr library Azimuth 2023
Set type: marker genes of a cell type
Resource: https://azimuth.hubmapconsortium.org/

Genes (9):
- Cdh13 (cadherin 13)
- Dscaml1 (DS cell adhesion molecule like 1)
- Epha6 (Eph receptor A6)
- Fras1 (Fraser extracellular matrix complex subunit 1)
- Gpc6 (glypican 6)
- Lingo2 (leucine rich repeat and Ig domain containing 2)
- Lrrtm4 (leucine rich repeat transmembrane neuronal 4)
- Lsamp (limbic system-associated membrane protein)
- Tafa1 (TAFA chemokine like family member 1)

Gene set: Mouse Motor Cortex-cluster-Layer 2-3 Glutamatergic Neuron, Intratelencephalon-Projecting 2
